Phenotype: Anti-citrullinated protein antibody positivity
Species: Homo sapiens
Database: Human Phenotype Ontology gene annotations
Description: The presence autoantibodies in the serum that react do different citrullinated antigens, including filaggrin, fibrinogen, vimentin and collagen.
Identifier: HP:0033034
Parent terms: is a Autoimmune antibody positivity

Genes with this phenotype in their diseases (5):
- NFKBIL1 (NFKB inhibitor like 1): rheumatoid arthritis (OMIM:180300)
- SLC22A4 (solute carrier family 22 member 4): rheumatoid arthritis (OMIM:180300)
- IL10 (interleukin 10): rheumatoid arthritis (OMIM:180300)
- CIITA (class II major histocompatibility complex transactivator): rheumatoid arthritis (OMIM:180300)
- CD244 (CD244 molecule): rheumatoid arthritis (OMIM:180300)
